GO term: histone H3K14 ubiquitin ligase activity
Species: Danio rerio
Database: Gene Ontology annotations
Description: Catalysis of the transfer of a ubiquitin molecule to histone 3 at the lysine-14 residue.
Identifier: GO:0140851
Synonyms: histone H3-K14 ubiquitin ligase activity; histone ubiquitin ligase activity (H3-K14 specific)
Parent terms: is a histone H3 ubiquitin ligase activity
Aspect: molecular function
Evidence codes: ISS sequence or structural similarity

Genes annotated directly (1):
- uhrf1 (ubiquitin-like with PHD and ring finger domains 1): enables, ISS
